H3K4me3 cardiac mesoderm hg19 (part 1 of 2)
Homo sapiens, Enrichr library ENCODE Histone Modifications 2015

Set type: genes marked by a histone modification in a cell type, from ChIP-seq
Resource: http://genome.ucsc.edu/ENCODE/downloads.html

Genes (3726):
MYO15B, RHOB, GPR83, ALDOC, CCSER1, NUDT9, FBXO25, ARHGAP31, CLMP, SV2B, ABT1, VPS36, SFI1, FIS1, GJC3, NOPCHAP1, LOC100131089, IFT25, FBXO4, LOXL3, PNO1, KCTD9, H2BC12, MIS12, RPGRIP1L,
BRIX1, STK11, TRMU, EPHB2, DEPDC7, QTRT2, ADAMTS3, ABCA15P, ZFPM1, TBX22, BCRP3, MRPL40, TMEM181, EIF3E, KIRREL3, RBM27, SLC19A2, ATG4D, LOC100129361, POU2AF3, ZNF281, FZD6, RO60, BAHD1, UBLCP1,
NBR2, GRWD1, USP34, UBR7, TBCK, WDR62, MBLAC1, C5orf24, WNT2, ADAM12, SFT2D3, MGC16275, MON1A, FSIP2, CCAR1, CDK2AP1, CEMIP, OTX1, SHISA6, SLC35F2, MBD6, NICOL1, ATP1A3, LRRC3B, LOC100130451,
CLCN6, SETD2, HMGN5, CFAP90, IGSF1, PLK1, LOC100505687, C18orf54, TMEM272, LOC285540, RPS10-NUDT3, CLSPN, CSDC2, CLCF1, ARFIP1, ZNF284, RMRP, HSP90AB1, MRTFA, RHCG, SNORD12C, SLC9A2, SLC12A7, PEX2, RSPH3,
PARD6B, PDXDC1, ELMO1, CFAP144, CCDC160, PROSER1, TTC1, WHAMMP2, DSTN, SMAD2, TNFAIP3, PPT1, PLXNA4, PGGHG, ZBTB48, FAM117B, FIZ1, WDR75, MAP7D1, FBXL3, TXNDC12, C6orf147, LOC284023, SRCIN1, G6PD,
SNORA16A, AARSD1, STK3, ARPC4, SNORD54, NAP1L1, NPC1, SEL1L, TSC22D3, DACT2, C6orf62, SUDS3, LTBP3, TUBGCP2, ZNHIT3, PKIA, ZNRF3, FCHSD1, ATP1B1, QRICH1, ZNF24, ASH1L, SLC25A33, CCDC126, LOC643837,
ISY1, LOC375190, LMNB1, MIR124-1, MAP3K1, PROSER2, LOC100505761, SP1, EPSTI1, NFKB1, CHDH, TEFM, MAP3K14, APOB, RHEB, UBB, CBLL1, WAC, HIC1, ZNF518B, TIFA, DPY19L1, RNF182, BCL2, LOC100506757,
ADRA2C, ARHGAP20, XKR4, P2RX5, SLC39A8, EDA2R, H2BC26, KCNF1, TFAP2E, CXCL14, ASTN1, HELB, NUDT19, ATPSCKMT, COL23A1, LOC100505876, GLDC, PCDHB14, FBXW11, DDX6, TOB1, EIF1AX, STBD1, DNAJC4, TARBP1,
ZNF587, PALS2, ARHGAP42, PGM5, STARD9, PACSIN1, MAIP1, PANX1, CTNNBL1, CTBP1-DT, THAP8, TWIST1, PCOTH, ELMOD3, SYPL2, OGFR, CPSF3, SNAP47, PIP5KL1, ZNF16, FAM219A, ZNF829, MED21, PCGF1, GKAP1,
SLC35E2B, ACOX1, NMT1, LOC144481, H2BC9, RARB, WASH2P, TLE5, ANKIB1, CD55, TMEM69, LRRTM1, MIR210, VTRNA1-3, ASAP1, BCL6, PI4K2B, MDK, TMEM62, GMPR2, TYW1, CREB3, PASK, MIR4638, KIF6,
FBXL13, ACP2, SARNP, EP300, HMG20A, LRRC4C, HDGF, MZT2B, RBMS3, WSCD1, CXXC1, H6PD, C2CD4B, ATP5ME, TAF6, HTT, SPTSSA, PATZ1, ACYP2, TTC19, LINGO1, AQP5, DORIP1, SRP54, GEN1,
FAM111B, RPS6KA2, RNPC3, MED12L, LURAP1L, COL19A1, DRAM2, ERVK13-1, LOC283731, COL25A1, RAD51C, TCF21, TRMT10A, CNTN1, NXPE3, ENDOG, CFLAR, AIDA, VAMP4, GRIN3B, ITGA8, ZNF140, CRB3, PCDHA12, TMEM221,
AFG3L1P, CTNND2, CREB3L1, ZNF417, JUNB, PROM1, CLEC4GP1, EEPD1, PSMB7, ZDHHC14, SCAMP4, LOC100507043, PKIG, GABRB3, FOXI3, GDAP1, RNF139, SNORD59A, PPP1R37, MIR21, MXI1, ADCY9, PMF1, H1-10, IL6,
SOX5, RBFOX1, FGF10, NOL8, HSF4, FABP5P3, NFIA, GABPB1-IT1, ERBIN, MRNIP, PSTK, MARCHF9, KLHL3, RASAL1, TSGA10, MPP2, FZD8, CGGBP1, PRDM10, CRISPLD2, LOC145663, TCP11L1, PSMD1, DUSP19, GSTCD,
SERTAD4-AS1, MNT, ZNF248, RAD23A, IGFBPL1, LOC100506068, FRMD5, SLC2A11, KDM6A, MDGA1, ACADL, LOC100270804, DPP4, CAMK1D, SAMD12, PALM2AKAP2, UTP3, LANCL2, SERHL2, AHCYL2, SYT14, STC2, RIT1, ACSM3, TTC22,
LMF1, CC2D2B, CENPS-CORT, ZNF428, MBD1, KCNN1, SHC4, MTHFS, C20orf96, S1PR3, FOXH1, HIP1R, MTBP, MTARC2, MIR219A2, ZFP41, SYPL1, MED24, SPINK2, KRT18, C14orf39, DALRD3, UBAP2, ERICH5, LAP3,
GNG4, LINC00115, H4C16, MRPS21, FAM111A, FEM1B, RUNDC1, COQ6, NFE2L2, NUDT5, SLF1, SRCAP, BMPR2, PAIP2B, PRR29, TSEN34, DHRS4, TRIM14, MICAL1, ZNF17, NAP1L2, ZDBF2, LOC100630923, CLPB, TSLIG3B,
STPG2, RPSA, RPUSD2, PROS1, ZNF568, PRRG3, ST3GAL3, SNORD28, ST7-OT4, ODAD4, KLF7, NOSIP, LARP1B, MIR2277, LOC100505666, TRIM24, EFNA5, LRFN4, C14orf93, CD40, EFNA2, ST7-AS1, RNU6ATAC, ADAM23, GPATCH1,
TARDBP, MINPP1, ACTRT3, GLP1R, ZMYND10, ZNF614, ARL6IP1, NEIL3, RPH3A, LYPD6, PCDHGC4, PTBP1, ZNF551, GAL3ST4, MRC2, PPP1R1B, FES, RNF175, FLJ21408, DBR1, LAGE3, MAP3K10, SPEN-AS1, CAPN1, SPEG,
MIR4505, SGO2, SERP2, SBF2, JMY, POU4F3, SMIM7, GOSR1, PPP1R12A, IL6R, SLC8A3, NAA15, ANTKMT, FANCE, SNRPA, NAGK, TMEM102, PRLR, UBN2, JAM2, VPS51, RPL5, SLC2A10, ARL15, TRIM2,
FMNL1, TMEFF1, SMPDL3B, RRAD, FNBP1L, ZNF561, RAD21-AS1, RFX4, FHAD1, DLG4, FAM185A, ZNF773, ELMOD2, SNORD77, LOC91149, DPP3, TM2D1, DDX19A, GTF2I, GJA3, CHRNA3, TCP11L2, RAC1, NDUFA11, PLEKHH1,
TTLL13, SMG6, MIR92B, TMEM42, CPOX, CYFIP2, PAX7, ZMYM6, GSDMD, PCDHAC2, IGF2BP3, DDX12P, GLUL, CDK11A, TBC1D15, SLC9B2, ZNF142, TTLL11, TADA3, ILDR2, ZNF467, GTSE1-DT, CDC6, GJB2, H3C1,
SP110, P3H2, PSMC2, LOC100130987, DCAF1, POC1A, PPIG, NKX2-8, HSPA7, ARRB2, ETS2, H2BC3, TRIM9, SNORD76, SNORD30, GPR78, PDIA3, PARP9, LINC00028, SAC3D1, LOC100130950, KCNAB2, SFMBT2, TGFB1I1, CAMK2D,
CRY1, YJU2, FDXACB1, TICRR, ZNF391, ZBTB1, SLAIN1, TOE1, HNRNPUL2, DYNC1I2, TIMP4, ADCY8, MLF2, LAD1, CNTFR, CTXN2, CD24, NEDD8, WHAMMP3, WDR83OS, JOSD2, RCN3, MARCHF4, ELP2, AHCY,
ARMC5, CEP41, ALDH5A1, TNPO2, RPL7L1, ORMDL2, SWSAP1, BCL11B, BMP8A, TLR2, MYO5B, UBE2I, FLII, CMTM7, EHHADH, ZNF2, GCLM, ZFAND1, KPNA3, THY1, COX5B, KCND3, DUSP12, SNORD2, KRABD4,
ATPAF2, LOC84931, CPNE5, EOMES, MCRS1, TLL1, ALDH4A1, RFX6, WDR33, ELFN2, CEPT1, ALS2, TXNDC17, DLGAP1-AS1, CFAP299, AGAP2-AS1, PPP3R1, SOX13, FGF4, LINC00173, COQ3, TMEM139, LOC100507217, PARP15, GNG5,
DYNC2I2, SNORA64, CORO1A, CRLS1, PSMC1, DIRC3, JARID2, LOC100289561, SUPT6H, TCF7L2, DNAAF19, GNA14, SLC4A8, CIMIP6, KLHL17, FGF13, UFD1, RABL2B, AGPAT1, MAP3K5, GULP1, TBC1D9B, RAB43, STAT6, EXOC2,
INPPL1, RELCH, NME3, SCN4B, SNRPE, BAK1, TFAP4, SYNE2, PAK4, ZNF624, FANK1, RNF212, JDP2, SYT4, HACD4, TMEM178A, GBP4, FAM221B, BLOC1S4, RPP25, EDN1, EIF2S2, ITFG2, GTF2A1, DAGLB,
LPAR1, TSPYL2, LOC100289495, PJVK, STX7, GPX7, MESTIT1, FHIP2B, UBE2Q2, AGBL2, FLRT2, ZNF569, FAN1, EXOC4, ENOX1, GRID2, UBE3C, SLC16A9, TGFBR2, KIF24, MATR3, CPED1, TAX1BP1, SNORD48, MIR3928,
AGBL3, SLITRK2, ARL1, PPP2CB, GPR135, ZSCAN29, CORO7, MAB21L1, BRSK1, BIN1, LUC7L, RSPH10B, INPP1, CRY2, DCHS2, SERTAD4, CRABP2, CNKSR1, CR1, RPSA2, NUDT16L1, GALNT16, DOCK1, NDUFB3, MIR184,
FLJ36777, AFG1L, LOC100507462, PHF14, NKAIN2, DRC1, KLF13, HPGD, CCDC51, GEMIN2, JTB, LOC100505854, KCNQ1OT1, PHKA1, RITA1, BOC, PTCH1, ZFTA, SNPH, LOC100128292, CCDC50, RPRD2, TTC9, ZMYND15, SNORA14B,
BRMS1, CA11, TRAF5, SRP9, SNORD27, LOC100287177, CWC22, LIN52, SHROOM4, FLJ13224, CROCC, PYGO2, EIF5B, PRMT2IP, HM13, SNORD88C, LDB1, LOC642846, ABCC13, BMP4, UPP1, YAP1, SRSF3, SS18L1, PTMS,
UNC45B, ZBTB7A, UBASH3B, TMEM64, DYRK1A, WASHC2A, MIR3124, INTS13, NOCT, TRMT13, LOC400084, UMPS, SOD3, SSR4, SOWAHB, ORAI1, CCDC180, LOC100287944, RXFP3, CES3, RNF113A, IFT80, TSSK3, TMEM144, SPRED1,
LINC00921, CDK12, LANCL3, ANLN, SLC6A6, MIR9-1, B3GNT8, PNPLA4, COL4A3, BTN2A1, CELF4, ZNF226, TMEM170B, ST7L, H2BC15, LOC100506409, GARS1, WDFY3, CUL3, ADAMTS15, NHSL1, MIR3661, NBPF3, ZIK1, PPP2R5A,
NT5C3A, MIR31HG, MIR3613, ZNF570, ROBO2, TSG101, ZNF843, FAM168B, MIR148A, TBCD, KLHDC4, MRM1, LAPTM4A, ERICH3, BROX, ITPKC, SQOR, DCC, ZNF440, ZNF544, WNT10B, BTBD9, ARL6, RNF13, SEMA6A,
POLR2A, HYKK, TRAPPC4, CBS, DTWD1, CDCA2, APLN, ICE1, UBE3B, WTAP, DYRK3, CTSV, ZNF682, LRRC57, VGLL4, ZNF410, SNX11, RPL23AP7, CPS1, SNRPD2, AP5M1, DLX2, HECTD4, NR2F6, PRMT9,
C2CD5, ZNF362, EXOC5, EFL1, KCNH7, DPY19L2P2, BEND3, ACTR6, LOC100129387, CCDC138, HDHD3, ACVRL1, VMA22, ZNF653, PRR18, ZNF74, KLF3, ADIPOR1, IDNK, UBR5, MIR4683, ARPC4-TTLL3, ZNF799, GALNT2, ENO1,
ZNF337, NT5C1A, INTS4P1, GALNT6, LONP2, LOC285084, LOC728752, HYDIN, ZNF134, MIR1260B, MAPKAPK5-AS1, UGT8, GATM, WDR26, ITSN1, IRS2, BRWD3, NFATC4, SLC7A7, ST6GALNAC2, ZC3H11A, WWC1, GATD1, M1AP, CIART,
FSIP1, GTPBP3, LOC641298, OCRL, TMEM17, CSRNP3, ARPC5L, PLEKHM1P1, ABCC10, ASXL3, PTCH2, BAALC-AS2, NUS1, IMP4, MB21D2, AGAP11, TMEM229A, OTUD5, DNAJC16, DNAI1, RAB27B, CA14, NMB, JAZF1-AS1, ZCCHC14,
EEF1D, FAM43B, CDK11B, RPL27A, FAM43A, GAS2L3, CFAP61, SGMS2, TBL1X, SNORA21, CXCL3, PTCD3, TCHP, CLSTN1, KCTD15, ZMYND11, H2BC4, PLIN5, USP3, PTGR3, CHST6, SDHAP1, RNF150, BICRA, CACHD1,
SPON1, PLS1, GORASP1, SLIRP-OT1, TMEM91, MAD1L1, LRTOMT, ZNF35, ARPC3, ZNRF2P1, FAM184B, UBE2E2, OXCT1, GINS1, KATNBL1, PRNP, KIAA1217, CERCAM, GPN2, MIR212, PAX1, ARMCX3, DNAH14, ELOF1, DCAF13,
MYH14, RBL1, PTS, MIR125B1, PFDN4, HS3ST1, FAM66B, NIPSNAP3A, PCSK6, IPO13, COX15, BOK-AS1, THBD, SLFN11, NEDD4, KMT5B, ARHGAP17, RUBCNL, KCTD12, MEIS1, PLD5, SLC35B1, ANXA4, FOXD3, ARHGEF26,
ZNF646, ZNF763, CCDC77, RSRC1, CRIPT, ZFP36, CPPED1, FTL, MPHOSPH10, REL-DT, YY1AP1, PRKG1, PAPSS2, ZNF264, MAPKAPK5, L3MBTL2, ZNF385B, CSMD1, GOLIM4, PKHD1L1, SNORD44, FOXD2-AS1, ADAM32, H2AC21, CIAO2A,
LINC02872, LRCH3, NUFIP1, TRAFD1, H2AC16, AP1G1, CNKSR2, QTMAN, SNORA44, ZNF84, PARM1, ZFP1, PHF11, MLST8, SYT9, IFIT5, CTPS2, MIR663A, TMTC1, IMMT, AIP, NIPSNAP3B, MIR3143, IRF6, SYNGR1,
MIR1245B, GABRB1, U2AF2, TTF2, MKS1, PYCR1, C1orf87, CACNA1A, ZNF234, SLC30A8, PGM2, DNAH11, DDHD2, RTL5, PCDHAC1, EFEMP1, NELFCD, LOC339874, KLF4, DNAJC7, SETD7, MACROH2A2, VPS37C, PSMB10, MIR3687,
PIK3CD, NR1H3, SLITRK3, CCDC186, KIF1B, TAF9, PARP14, EPHA6, CDH8, TIMM8A, ZNF813, NPBWR1, RAD17, MIR4733, SCRT2, ALG9, CTDNEP1, FIBCD1, PIM3, USP32, SCYL3, SMIM19, LOC440173, CAPZA1, GDPGP1,
DLGAP1, LOC645513, RRP7A, SNORD50B, LMAN2, WBP4, NFATC2, FBXO45, NRAS, CRYZ, SREK1IP1, GBE1, GJD2, PRPF38B, CLVS1, ZNF804A, HCFC1R1, INAVA, TGOLN2, HOXB13, PWWP3B, RAB21, SMARCA2, CCDC159, FAM204A,
NKTR, PITPNC1, TIAL1, AP5B1, PRKCE, BUD13, EID1, ADO, C1RL-AS1, NSMCE2, NEK8, GFRA2, SCYL2, NAGA, MRPL54, NUAK1, ADAMTS19, RABL3, GPR160, ZNF782, GALNT7, WDR11, S100A6, PARD3B, LOC100133315,
SFT2D2, RAVER2, ZYG11A, GTF3C4, FKBP8, CKMT2, OTUD3, PRR5, LOC400891, MRPS35, SIAH2, PTGFR, CFAP65, LOC647323, GPRASP2, ADAMTS9, ZNF784, NONO, LOC100130275, VDAC2, APBB3, COCH, IRS1, AMT, USP25,
ALOX5, SIRPA, LOC100288974, H2BC10, COL6A4P1, ZBTB8B, HMSD, SPATS2L, ZNF510, TBC1D30, SYDE1, APIP, PXDC1, SIDT2, FOXJ3, RNF180, FAM86FP, BHLHE23, CCDC142, ZBTB20, KCTD11, TLE2, INO80C, RBMX2, TAOK2,
TCTN1, LRRC56, ANTXR1, PAH, SFRP2, INAFM1, ATAD2, LOC100294362, CSMD3, ABHD6, LOC100507466, WDR83, HERC3, MIR3190, SH3GL3, SNORD61, MMS22L, ENTREP1, PRDM8, XRCC6, CORO1B, OSGEP, ARPIN, BCAP29, CABYR,
FAHD2B, FOXP1, TBC1D8B, KNL1, NT5E, ATG101, LOC100133612, PDIK1L, PADI2, AARD, CDON, HCN4, TMEM253, SMPDL3A, LOC729234, MORN5, LOC100134868, ELOVL5, LOC550643, MEX3A, LINC02875, H2AC12, AIMP2, CDC20B, TRAPPC12,
RFTN2, ZNF787, MASTL, AGMAT, PBXIP1, SLC4A1AP, LOC729178, USP11, KANK3, ADRA2A, RASL10A, LOC644248, LIN7C, H4C9, JOSD1, SAYSD1, NPHS2, ZNF883, ARIH2OS, NUBP1, LRRC49, LOC284801, GBF1, CBX3P2, CYCS,
KCNV1, SGF29, GGTA1P, ATP6V1G2, ANKRD11, PTCD2, ENO3, HERC6, C1orf56, APP, NTN4, ARHGAP24, EFNA1, NSUN4, UBA6-DT, SCG3, TFB2M, SLC1A3, LOC100128071, SLC26A6, WASHC2C, DLAT, RIBC2, SPSB4, MACF1,
HS6ST3, JHY, NOS1, SLC39A9, DDX39B, RASSF6, CEP95, ZNF547, ZBTB41, IKBKE, NKD2, LOC643037, TRMT10C, VTI1A, ZNF44, LINC01530, MATN2, MED17, TNFRSF8, NOL11, VASP, PPP4C, SLC41A1, CIC, ZNF286A,
ZNF419, THAP7, RTTN, ATP6V1B2, PRPF18, LIG3, H2BC14, ASAH1, FAM86C1P, ANGPTL4, CDH2, MYADM, RSPH10B2, PLEKHA2, TMEM86A, TBC1D19, FICD, POLG, FLT3, IFI27L2, MARVELD1, DENND1B, LHFPL5, CCDC22, BBS5,
ORC6, FAM50B, AXL, CAST, ME1, LRFN2, CCDC40, UBL5, LOC728392, ZHX2, SNX25, RFTN1, RAB11FIP2, CA13, STX5, SCCPDH, LOC100126784, FOCAD, MIR4520-2, ZKSCAN5, NAT9, RBCK1, IKZF2, VWCE, PDE1C,
CPT2, SNTB2, LOC100499484, SCFD1, RABEPK, ZNF280D, ANAPC2, MARCHF1, GEMIN6, HTT-AS, S100A13, ZNF747, SIRT4, LOC100144602, ZBTB16, BAZ2A, RPL38, ZNF274, ESCO2, E2F6, PTRH2, ARID5B, SLC25A14, LOC283392, TXLNA,
ART5, REL, DAGLA, FGD3, CHST11, ADAMTS20, PKN3, PACRG, SEC23B, MRPL48, SAMD10, RADX, STUB1, LGR4, PGGT1B, CALHM2, ARHGEF12, PRR14, ZNF200, SLIT1, CCDC28B, ZNF175, CACYBP, TNS2, XKR8,
CYP2R1, GJA1, KPNA6, BMP2, ANKRD18A, COL4A4, LAMB2, NEDD8-MDP1, TIMM13, TMEM131, ERBB2, AUNIP, RABL2A, LOC100506874, CTDSP2, SYBU, G3BP1, LOC100286938, PCDH7, HDGFL2, MAN1B1, ADGRE5, LIX1L, VPS33B, MINAR1,
MDC1, CTNNA1, MDM4, NECTIN3, DDA1, LOC145845, ALX1, SERHL, DHFR2, ZC3H18, OVOL2, VCPKMT, LOC440925, HELZ, LRBA, ATP2B4, UBN1, REV1, TONSL, AQP10, PRIM2, SNORD55, ZNF263, RNF187, AKAP11,
PCDH17, MIDEAS, MIR1292, TRERF1, HYMAI, P2RX6, LOC388630, TENT4B, SLC43A1, LINC00862, RAD51B, NRM, UNC80, RALGAPA1, COL2A1, TMEM167B, EGFLAM, POU3F2, MIR193A, PPP1R35, GABRA3, TAOK1, RGS6, PSMC5, FZD2,
GNG8, KIF26B, FAM133A, ENKUR, PGRMC2, COMMD4, SFXN4, ARTN, IDH1, MIR3939, PREX2, RNF19B, MBD3, SNRNP35, ABCE1, LOC441009, RGS2, NELFA, ZFYVE19, PUDP, LOC401074, MDH1B, KLHL35, MIR4657, LOC100506083,
TRAPPC2B, EID2, MIR302A, ADAMTS5, HOXA5, E2F5, CDYL2, MTX2, GPR37, LOC253962, SLC33A2, LOC100131347, VSTM5, MSANTD2, DR1, CLVS2, CFAP57, NUP153, STAC, UBXN8, EVC, CHRDL2, SDK1, XRCC2, SNORA24,
NUP160, PRDM16, FAHD1, PAIP1, PAXBP1, CR1L, EIF2B2, EPHA5, GPM6A, LOC375196, CUL1, PCDHB3, PSMD13, WNT8A, DUT, NEK6, PIP5K1B, RAPGEF3, CNPY2, ELL3, MFSD2B, HTRA2, ADAM17, TANGO6, ATOSA,
PODN, SSR2, ZFYVE9, KIAA0513, SP3, THAP3, STON1-GTF2A1L, OAZ1, GABRE, DACH2, COX7A2, KCNA3, MIGA2, SLC2A13, TEP1, NIPAL4, NDUFB2, IGFBP3, HERC1, DRC8, PLXDC2, CNPY1, SSBP1, IVD, SLIT2,
ZNF266, DIAPH2, ZBTB7C, ELAVL2, MEIG1, YLPM1, BANK1, SHISA9, SPATS2, ALOX15P1, ITGA4, MIR1204, ZNF566, LITAF, LBR, LINC00092, ZNF702P, CHPF2, SNORD12, NALF1, UBE2V2, USP44, MAP3K15, KIFC2, BCR,
FAM171A1, APEX2, ABHD11, C11ORF48, SLC7A1, SPACA5, FIRRM, LINC00526, METTL14, ZNG1E, ATP2A2, NPFFR2, SRGAP3, MGST3, BHLHE22, MSX2P1, LOC100506233, LOC400752, BSG, PLOD2, TSPYL1, ABO, NOG, AAMDC, KMT5A,
TOMM70, FGFR1OP2, TCN2, LMBRD1, RPP38, THOC3, EXD2, TIMM17B, MMP15, NCAPD2, RPS10, SNORD60, GPR137, ZNF526, SLC12A2-DT, LOC100128881, ENPP2, C1QTNF1, FAAP24, C1R, FRMD6-AS1, RAB34, CXCL5, LBH, KCNQ5,
GABPB2, MCM7, SAMD15, PCDHB10, CRACR2B, WBP1, LOC340544, NFKBIL1, COLCA1, ATP5IF1, DUSP15, SECISBP2, PABPC4L, KCNJ12, PES1, LOC100498859, LOC100507086, DOCK8, APEH, TP53BP1, SVEP1, SSH2, SOX9, FBXL15, MRPL46,
SPAG6, NOL3, RALYL, MPPED2, NMI, PSIP1, MAP3K6, CDC14B, SLITRK1, MTX1, ARHGEF26-AS1, PPP1R3G, PHAX, POC1B-GALNT4, PANK4, RABGGTB, MCM5, ANKHD1-EIF4EBP3, ISL1, EPB41L4A, NCOA7, CMTM3, NUDT10, ATP6V1A, CFAP161,
LRRC4B, KBTBD4, NRXN1, UBE2H, SMCHD1, GTF2H2C_2, UAP1L1, CASP9, ZFAND3, UPF2, STXBP5, FOXI2, HAUS2, OTUD1, AR, ARFGEF1, PSMB3, NHLRC2, TRAF3, ZNF518A, BCL11A, CEP97, ZNF628, H4C6, HSBP1L1,
CLN5, ARID1B, ENO4, POLD3, C6orf141, RASA2, TMTC2, LINC00472, TMEM63A, RNF217-AS1, ANO9, RANBP9, CPEB2, NTRK2, SPRED2, TOB2P1, ADRA1D, NSMCE1, LOC100288198, CASKIN1, GRIN3A, DSE, VWA1, MAB21L2, HOXB4,
FGF5, TOR1B, PPP1R9A, LY6H, ZNF343, CENPS, ZNF212, OMA1, TRIM52, TDRP, ZNF815P, SNORA81, GPRC5A, SPATA2, SMO, CHSY1, CD59, RIBC1, ADRA1B, SLC6A17, KCNJ5, SNAP23, TTC31, PEMT, ADNP2,
LOC100131320, TMEM250, SHANK3, NUDC, ZNF322, NMRK2, LOC100302650, ZFP42, COL4A5, PM20D1, IL15, BIRC3, DNAJC6, URGCP-MRPS24, MIR4787, FERMT2, STAG3L4, ISY1-RAB43, APOLD1, WNT5A, MIR373, ZNF630, ZNF543, DPYSL2, DENND10P1
